CD8 T Cell Stomach Human
Homo sapiens, Enrichr library CellMarker 2024

Set type: marker genes of a cell type
Resource: http://bio-bigdata.hrbmu.edu.cn/CellMarker/

Genes (35):
APBA2, ARHGAP8, CAMLG, CD8A, CD8B, CDKN2AIP, DNAJB1, FLT3LG, GADD45A, GZMM, HAUS3, KAT6A, KLF9, LEPROTL1, LIME1, NR5A1, PF4, PPP1R2, PRF1, PRR5, RBM3, SLC16A7, SRSF7, TBCC, THUMPD1,
TLE5, TMC6, TMEM259, TSC22D3, VAMP2, ZEB1, ZFP36L2, ZNF22, ZNF609, ZNF91
